Curated Gene Ontology annotations of one organism
Evidence codes: EXP inferred from experiment

beta-ketoacyl-acyl-carrier-protein synthase III activity (molecular function, GO:0033818)
- fabH (Beta-ketoacyl-[acyl-carrier-protein] synthase III): enables, EXP PMID:9721286

Organism: Streptomyces glaucescens
